Organism: Homo sapiens
Source: Enrichr library DSigDB
Set type: genes related to a drug: targets, kinase assay hits, perturbation signatures and literature links
Resource: http://tanlab.ucdenver.edu/DSigDB/DSigDBv1.0/

Genes (14):
CHRM1, KCNH2, DRD3, TDP1, IL1B, PRL, CHRM5, CYP2D6, CYP1A2, HTR1A, DRD1, CHRM4, DRD2, RGS4

Set: chlorprothixene CTD 00005651
